Disease: Cancer, Alopecia, Pigment Dyscrasia, Onychodystrophy, and Keratoderma
Species: Rattus norvegicus
Database: Rat Genome Database disease ontology annotations
Description: CAPOK syndrome is characterized by onset of symptoms in the first year of life, with the development of progressive alopecia, hypo- and hyperpigmented macular skin lesions, palmoplantar keratoderma, and nail dystrophy. Beginning in the third decade of life, patients develop recurrent squamous cell carcinomas. Some patients may have brittle teeth resulting in tooth loss, and multinodular goiter has been observed. CAPOK can be caused by homozygous mutation in the SASH1 gene on chromosome 6q24. (OMIM)
Identifier: DOID:9008147
Synonyms: CAPOK
Parent terms: is a pigmentation disease; is a squamous cell carcinoma; is a palmoplantar keratosis; is a Malformed Nails; is a alopecia
Evidence codes: ISO sequence orthology

Genes annotated directly (1):
- Sash1 (SAM and SH3 domain containing 1): ISO from OMIM; ISO from ClinVar PMID:25741868
